Organism: Saccharomyces cerevisiae
Source: YeastEnrichr
Each entry lists genes annotated to a Gene Ontology biological process.

attachment of spindle microtubules to kinetochore involved in homologous chromosome segregation (GO:0051455): DSN1, MIF2, MAM1, LRS4, HRR25, CSM1
regulation of Cvt pathway (GO:2001159): SFL1, HRR25, VPS34, GLN3, PHO23
negative regulation of apoptotic process (GO:0043066): STM1, FYV10, SNO1, BMH2, BMH1, TPS1
negative regulation of reciprocal meiotic recombination (GO:0045128): ZIP1, SGS1, MCM21, SET2, RPD3, MSH2
tRNA pseudouridine synthesis (GO:0031119): RIB2, PUS6, DEG1, PUS2, PUS1, PUS7, PUS9
mRNA pseudouridine synthesis (GO:1990481): PUS4, CBF5, DEG1, PUS2, PUS1, PUS7
transsulfuration (GO:0019346): YML082W, YHR112C, STR3, STR2, CYS4, CYS3, HSU1
nucleobase transport (GO:0015851): FUN26, FUR4, NRT1, THI7, FUI1, DAL4, THI72
trehalose biosynthetic process (GO:0005992): TSL1, UGP1, TPS3, TPS2, TPS1, PGM2, PGM1
mitochondrial fusion (GO:0008053): FZO1, UGO1, MGM1, YTA12, AFG3, MDM30
acetate metabolic process (GO:0006083): TDA9, ACS1, ALD6, IAH1, ALD4, ACH1, ALD5
sulfate transport (GO:0008272): SUL2, SUL1, DIC1, YPR003C, VSB1, OAC1
establishment of spindle localization (GO:0051293): TEM1, PAC11, DYN1, NUD1, DYN2, KAR9
spliceosomal tri-snRNP complex assembly (GO:0000244): AAR2, PRP6, PRP24, PRP8, SNU114
inositol metabolic process (GO:0006020): INO1, IRE1, OPI10, INM1, INM2, VIP1, IPK1
5S class rRNA transcription from RNA polymerase III type 1 promoter (GO:0042791): PZF1, TFC8, TFC7, TFC6, TFC4, TFC3, TFC1
phosphatidylinositol dephosphorylation (GO:0046856): INP54, INP53, YMR1, SAC1, INP52, FIG4, INP51
Arp2/3 complex-mediated actin nucleation (GO:0034314): ARC18, ARC40, ARC35, ARP2, ARP3, ARC15
phospholipid catabolic process (GO:0009395): PGC1, SPO1, PLB3, GDE1, PLC1, PLB2, PLB1
response to cadmium ion (GO:0046686): MET4, MET30, GSH1, CAD1, PRX1
DNA replication-independent nucleosome assembly (GO:0006336): HIR3, RTT106, HIR2, ASF1, HPC2, HIR1
NHP10: CRZ1
positive regulation of histone acetylation (GO:0035066): HIR3, ASF1, FUN19, VPS75, SET1, SET2, ADA2, YOR338W
biotin biosynthetic process (GO:0009102): BIO5, BIO4, BIO3, BIO2, ISA2, ISA1
peptidyl-diphthamide biosynthetic process from peptidyl-histidine (GO:0017183): DPH1, DPH2, KTI11, DPH5, DPH6, JJJ3, RRT2
maintenance of translational fidelity (GO:1990145): RPL3, EFT1, SUI1, EFT2, EFB1
regulation of transcription from RNA polymerase II promoter in response to osmotic stress (GO:0061392): HOG1, HOT1, MOT3, SMP1, USV1, SKO1
positive regulation of transcription from RNA polymerase II promoter in response to osmotic stress (GO:0061393): HOG1, HOT1, MOT3, SMP1, MSN2, MSN4, SKO1
(1->6)-beta-D-glucan biosynthetic process (GO:0006078): KEG1, KRE6, UGP1, KNH1, KRE9, SKN1
rRNA pseudouridine synthesis (GO:0031118): RIB2, CBF5, GAR1, PUS7, NOP10, NHP2, PUS9
maintenance of chromatin silencing at telomere (GO:0035392): NUP145, NUP84, NUP120, NUP133, NUP2
protein localization to nuclear inner membrane (GO:0036228): NUP145, ICE2, NUP157, NUP57, NUP100, NUP170, NUP2, NUP49
intralumenal vesicle formation (GO:0070676): VPS4, DID4, VPS20, VPS24, DOA4, SNF7, BRO1
tRNA threonylcarbamoyladenosine metabolic process (GO:0070525): KAE1, SUA5, PCC1, BUD32, QRI7
dephosphorylation of RNA polymerase II C-terminal domain (GO:0070940): RTR1, SSU72, RTR2, GLC7, TFG1, FCP1
positive regulation of mitotic actomyosin contractile ring assembly (GO:1903501): RHO1, ROM1, REF2, TUS1, GLC7
formin-nucleated actin cable assembly (GO:0070649): MSB3, MSB4, BNR1, SAC6, BNI1
BOS1: SRO77, VPS33, PEP12
cell wall chitin metabolic process (GO:0006037): CRR1, PCM1, CRH1, UTR2, CHS5, CRZ1
L-methionine salvage from methylthioadenosine (GO:0019509): ADI1, MDE1, MEU1, UTR4, MRI1

Collection: GO Biological Process 2018
